Gene set: S-(2,2-Dichloro-1-hydroxy)ethyl glutathione
Species: Homo sapiens
Database: Harmonizome dataset HMDB Metabolites of Enzymes
Description: A peptide that has formula C12H19Cl2N3O7S. (Chemical Entities of Biological Interest Ontology, CHEBI_34958)
Link: http://www.hmdb.ca/metabolites/HMDB60506
Set type: metabolite
Association: protein-metabolite associations by manual literature curation
Measurement: association by literature curation

Genes (19):
GSTA4 GSTM2 GSTO1 GSTK1 GSTP1 GSTA3 GSTT1 GSTM5 GSTA1 MGST3 MGST2 GSTA5 GSTM3 GSTA2 GSTT2B GSTO2 GSTM1 MGST1 GSTM4
